GO term: mitotic G1 DNA damage checkpoint signaling
Species: Homo sapiens
Database: Gene Ontology annotations
Description: A signal transduction process that contributes to a mitotic cell cycle G1/S transition DNA damage checkpoint.
Identifier: GO:0031571
Synonyms: intracellular signal transduction involved in G1 DNA damage checkpoint; intracellular signal transduction involved in G1/S DNA damage checkpoint; intracellular signal transduction pathway involved in G1 DNA damage checkpoint; intracellular signal transduction pathway involved in G1/S DNA damage checkpoint; intracellular signaling cascade involved in G1 DNA damage checkpoint; intracellular signaling cascade involved in G1/S DNA damage checkpoint
Parent terms: is a mitotic DNA damage checkpoint signaling; is a mitotic G1/S transition checkpoint signaling
Aspect: biological process
Evidence codes: IDA direct assay; IGI genetic interaction; IMP mutant phenotype; TAS traceable author statement

Genes annotated directly (14):
- CCND1 (cyclin D1): involved in, IDA PMID:19412162
- CDK2 (cyclin dependent kinase 2): involved in, TAS PMID:21319273
- CDKN1A (cyclin dependent kinase inhibitor 1A): acts upstream of, IDA PMID:15149599
- DGKZ (diacylglycerol kinase zeta): involved in, IGI with RB1 PMID:16286473
- FBXO31 (F-box protein 31): involved in, IMP PMID:19412162; IDA PMID:29279382
- MUC1 (mucin 1, cell surface associated): acts upstream of, IDA PMID:15710329
- PRKDC (protein kinase, DNA-activated, catalytic subunit): involved in, IMP PMID:21731742
- RFWD3 (ring finger and WD repeat domain 3): involved in, IMP PMID:20173098
- RPA2 (replication protein A2): involved in, IMP PMID:21731742
- RPS27L (ribosomal protein S27 like): involved in, IMP PMID:18056458
- SDE2 (spliceosome associated SDE2): involved in, IDA PMID:27906959
- TP53 (tumor protein p53): involved in, IMP PMID:7958916
- TRIAP1 (TP53 regulated inhibitor of apoptosis 1): acts upstream of, IDA PMID:15735003
- WAC (WW domain containing adaptor with coiled-coil): involved in, IMP PMID:21329877
